# A1 adenosine receptor binding

Organism: Xenopus tropicalis
Source: Gene Ontology annotations
Aspect: molecular function
Evidence codes: IBA biological aspect of ancestor

Binding to an A1 adenosine receptor.

Genes annotated directly (3):
- LOC116406441 (P2Y purinoceptor 2-like): enables, IBA
- p2ry1 (purinergic receptor P2Y, G-protein coupled, 1): enables, IBA
- LOC100489852 (P2Y purinoceptor 2): enables, IBA

Identifier: GO:0031686
Parent terms: is a adenosine receptor binding
